# plants

Organism: Homo sapiens
Source: Harmonizome dataset GeneRIF Biological Term Annotations
Set type: biological term
Association: gene-biological term associations from literature-supported statements describing functions of genes
Measurement: association by literature curation

Genes (7):
AANAT, CERK, CYP2A6, MGAT1, NMNAT3, POLQ, SERPINA1
